Myeloid derived suppressor cell (MDSC), Kidney
Mus musculus, CellMarker 2.0

Cell Ontology: CL:0000889
Papers: Single-Cell RNA Sequencing Identifies Candidate Renal Resident Macrophage Gene Expression Signatures across Species. Journal of the American Society of Nephrology : JASN 2019 (PMID 30948627)
Tissue: Kidney
Condition: normal

Marker genes (2):
- Cd74 (CD74 antigen (invariant polypeptide of major histocompatibility complex, class II antigen-associated)): experiment (PMID 30948627)
- Cd81 (CD81 antigen): experiment (PMID 30948627)
